Set: NCIH82
Species: Homo sapiens
Database: Harmonizome dataset CCLE Cell Line Gene CNV Profiles
Set type: cell line
Association: gene-cell line associations by copy number variation of gene across cell lines
Measurement: copy number variation by microarray

High copy number (179):
ARMH4, BCL2L2, ACTR10, EFS, EXOC5, SDC2, PABPN1, OTX2, MIR208A, SLC7A8, HOMEZ, OTX2-AS1, CPQ, CMTM5, PPP1R3E, KCNH5, BCL2L2-PABPN1, TMEM260, MYH6, NAA30, PELI2, IL25, MYH7, AP5M1, SLC35F4,
CCDC175, SLC22A17, RTN1, CCDC198, SNORD92, ROCK1, BRCA1, WDR43, DNM3, ACSM2A, LOC100130238, GALNT9, CASC8, TFG, ADGRG7, FGR, MIR1204, POU5F1B, AHDC1, FBRSL1, SPZ1, CDH4, RPL21P28, LOC644961, SYTL1,
FCN3, MAP3K6, CD164L2, TMEM222, GPR3, AKT3, MYC, PAPLN, NUMB, MSI2, GNA12, NCOA7, WASF2, SLC25A37, ODF4, SLC15A5, MPV17L2, RAB3A, PIK3R2, IFI30, PDE4C, MAST3, IL12RB1, NR3C2, LOC729966,
MIR3188, IQCN, JUND, FCF1, AREL1, TMEM59L, ZNF682, KLHL26, REX1BD, CRLF1, ZNF90, OR2T29, LTBP2, SLC5A5, KCNN1, ARRDC2, LSM4, CCDC124, RPL18A, SNORA68, BMP3, PRKG2, UBA52, FKBP8, LINC00663,
NWD1, TMEM38A, MIR3189, MAP1S, FCHO1, LRRC25, ISYNA1, SSBP4, HAUS8, COMP, CRTC1, ZFYVE1, KXD1, DCAF4, SDK1, SMIM7, RBM25, CHERP, CALR3, C19orf44, TMEM11, GDF15, PGLS, UNC13A, NIBAN3,
COLGALT1, NATD1, JAK3, INSL3, B3GNT3, GTPBP3, ANO8, SLC27A1, F2RL3, SIN3B, ELL, ZNF506, ZNF253, MYO9B, ZNF93, DHRS7B, PGPEP1, KLF2, MVB12A, NXNL1, TMEM221, BST2, PLVAP, MRPL34, DDA1,
ANKLE1, ABHD8, E2F3, FAM32A, CIB3, GGT3P, NR2F6, OCEL1, USE1, USHBP1, BABAM1, KCNJ18, KCNJ12, MAP2K3, PRKACA, LOC113230, SAMD1, RLN3, AP1M1, CERS1, GDF1, OR10H5, OR10H1, HSH2D, GMIP,
LPAR2, ATP13A1, UPF1, EPS15L1

Low copy number (152):
BATF, MTX2, BANK1, VGLL1, ACTR1B, BPTF, MIR100HG, TBC1D22B, HTR1B, PHF21A, ZAP70, SH3RF2, C2orf92, TMEM131, CT45A1, PDE1A, COL9A1, OR4M2, USP6NL, SLC24A2, CT45A2, LOC100294145, FRG1BP, CT45A3, CNTNAP3B,
TPO, GABRG3, RBFOX3, FAM86DP, LOC727924, TAFA4, TSNARE1, PBX1, LOC649352, TMEM117, TACC2, RBMS3, LOC100128714, TLCD4-RWDD3, ZNF429, LINC00305, ZNF14, PIP4K2A, EEF1DP3, DENND1B, SPATA31A6, PLCL1, LINC00971, CH25H, ZAN,
TRABD2B, SLC44A5, CAD, SGK1, DEFB109A, ORM2, DACH2, SCAP, TPPP, MRGBP, OGFR, MIR133A2, DPH3P1, TCFL5, COL9A3, SLCO4A1, SLCO4A1-AS1, PRODH, LOC284294, GID8, SLC17A9, FAM66A, LINC00659, STK32B, DIDO1,
GSTT4, GDNF, SLC6A18, BRIX1, DNAJC21, PLCG2, RAD1, PRLR, SLC6A19, MIR1-1HG, TAF1B, LOC646762, RANBP3L, SKP2, LMBRD2, MIR580, CAPSL, IL7R, AGXT2, TTC23L, DMRT2, NUP155, MIR4457, CLPTM1L, SLC1A3,
EGFLAM-AS4, NADK2, PTGER4, TTC33, SNORD72, RPL37, LOC100506548, SLC6A3, BCL11B, MROH2B, MIR4635, LOC646719, ANXA2R, LOC100132356, PAIP1, DAB2, RICTOR, SELENOP, UGT3A2, LOC153684, MIR3650, LIFR, SDHAP3, LOC100506688, NKD2,
RIMOC1, SLC12A7, FBXO4, CCL28, HMGCS1, TMEM267, NIM1K, LOC648987, C5orf34, CCDC152, CES1P1, PRKAA1, GHR, EGFLAM, OSMR, NNT, WDR70, CPLANE1, ADAMTS9, EXOC3-AS1, COL26A1, ZBTB35, FYB1, SPEF2, CARD6,
MRPL36, LOC728613
